Organism: Candidozyma auris
Source: Gene Ontology annotations
Aspect: molecular function
Evidence codes: IEA electronic annotation

Genes annotated directly (1):
- B9J08_002439: enables, IEA

Further genes annotated to more specific terms (34):
B9J08_001427, B9J08_002358, B9J08_002455, B9J08_002877, B9J08_003285, B9J08_003427, B9J08_003854, B9J08_004411, B9J08_005337, CJI97_000180, CJI97_000859, CJI97_001090, CJI97_001177, CJI97_001180, CJI97_001524, CJI97_001734, CJI97_001999, CJI97_002238, CJI97_002395, CJI97_002760, CJI97_002776, CJI97_002785, CJI97_002934, CJI97_003360, CJI97_003996,
CJI97_004242, CJI97_004446, CJI97_004474, CJI97_004733, CJI97_004739, CJI97_005346, CJI97_005378, CJI97_005420, CJI97_005429

GO term: lipid binding
Binding to a lipid.
Identifier: GO:0008289
Parent terms: is a binding
Child terms with annotated genes: steroid binding (2); phospholipid binding (27); glycolipid binding (1); fatty acid derivative binding (4)
